X-linked spermatogenic failure 9
Caenorhabditis elegans, Alliance of Genome Resources disease annotations

A spermatogenic failure that is characterized by male infertility due to nonobstructive azoospermia resulting from maturation arrest that has material basis in hemizygous mutation in the RBBP7 gene on chromosome Xp22.

Identifier: DOID:0061177
Synonyms: SPGFX9
Parent terms: is a X-linked recessive disease; is a spermatogenic failure
Evidence codes: IEA electronic annotation

Associated genes (2):
- rba-1 (putative histone-binding protein rba-1): implicated via orthology, IEA based on RBBP7 (Hsa)
- lin-53 (putative histone-binding protein lin-53): implicated via orthology, IEA based on RBBP7 (Hsa)
